# MP_EPIDERMAL_CYST

Organism: Mus musculus
Source: MSigDB 2026.2.Mm, Mammalian Phenotype Ontology

presence of one or more benign masses derived from the epidermis or the epithelium of a hair follicle, formed by enclosure of epithelium within the dermis and filled with keratin and lipid-rich inclusions

Members (6):
- Apc (APC, WNT signaling pathway regulator)
- Cfap53 (cilia and flagella associated protein 53)
- Hr (Hr, lysine demethylase and nuclear receptor corepressor)
- Plcd1 (phospholipase C, delta 1)
- Vdr (vitamin D (1,25-dihydroxyvitamin D3) receptor)
- Zdhhc21 (zinc finger, DHHC domain containing 21)

Exact source: MP:0003414
